Organism: Arabidopsis thaliana
Source: Gene Ontology annotations
Aspect: molecular function
Evidence codes: IBA biological aspect of ancestor; IEA electronic annotation

Genes annotated directly (3):
- AT2G37500 (arginine biosynthesis protein ArgJ family): enables, IBA; IEA
- NAGS1 (N-acetyl-l-glutamate synthase 1): enables, IEA
- NAGS2 (N-acetyl-l-glutamate synthase 2): enables, IEA

GO term: L-glutamate N-acetyltransferase activity, acting on acetyl-CoA as donor
Catalysis of the reaction: L-glutamate + acetyl-CoA = N-acetyl-L-glutamate + CoA + H+.
Identifier: GO:0004042
Synonyms: acetyl-CoA:L-glutamate N-acetyltransferase activity
Parent terms: is a L-amino-acid N-acetyltransferase activity
